Transcription factor: DMTF1 (cyclin D binding myb like transcription factor 1)
Species: Homo sapiens
Database: ChEA3 tissue library, osteoblast
Content: genes co-expressed with the factor in samples of this tissue

Co-expressed genes (300):
ZNF84, RNPC3, POGZ, ZNF577, POLI, KIAA0753, ZNF655, ZNF248, CCNT2, BCLAF3, RP11-295P9.13, OGT, FNBP4, ZNF251, NKTR, SRSF11, TTC13, ZFC3H1, MYSM1, RCOR3, SKIL, ZFP90, SOS1, ZNF404, SLC25A36,
SH3YL1, KLHDC1, CCDC39, PRMT2, TTC14, OGA, FBN1, SPIN3, PPIEL, ZNF418, MARCHF6, TUBE1, ZNF224, CCDC80, USP48, ZNF449, BMS1P1, ITFG1, MRPS31P5, ZNF10, CDC16, ZNF337, BMPR2, ZDHHC17, GLG1,
RNF170, CRYGS, ZNF841, PRPF39, RBM39, RALGAPB, CFAP44, NPHP3, SS18, CCDC146, RNF103, PTPRM, ZNF12, FYRD1, GPBP1L1, PNISR, WSB1, PJVK, SENP6, ZKSCAN1, NPIPB4, FEM1B, DCAF5, RP11-419C5.2, ZNF160,
TM9SF2, ZNF605, MSANTD2, FKTN, ZBTB1, TRPC1, RBM5, MASP2, AC063976.7, PDCD6IP, ZDHHC21, SMARCD3, MEX3C, KMT5B, RNF139, ZMYM5, FAM219B, GPR173, ACAD11, APBB3, COG3, UBN2, AC074141.3, IQSEC1, RBM26,
ZBED5, IFT80, PLEKHA1, INTS3, ADCY6, CCNL2, TMEM260, TTC17, NSD3, GLT8D1, GPX8, LPGAT1, TBC1D3B, CTD-2623N2.3, PLAGL1, NRBP2, FBXO11, GON4L, MON2, RBM33, SAXO4, RNF19A, PFN1P2, UBXN4, DPY19L4,
SUPT7L, FHIP1B, ZKSCAN8, ADAM9, RIC1, NFAT5, FBXO42, ZFP2, FAN1, DCAF8, RAB2B, VPS36, PPP4R1L, ZFP62, GPR135, TBC1D3P5, CAPRIN2, ZNF441, TRIM52, LATS1, LRP11, RIMKLB, CRIPAK, KIAA0232, TMEM131,
ZFP28, NAPEPLD, MEF2A, BTAF1, PREPL, TAF1, ATP11B, CLIP1, TRMT13, GOLGA8A, NBPF12, ZNF117, ZNF83, TIA1, CLTCL1, SPPL2A, XPOT, CSAD, TSSK4, KIF3A, RNF146, ABCA2, KLHL27, MARF1, PHKB,
ZNF334, RP4-800G7.2, NAALADL2, CLDN18, GOLGA6L5P, LANCL1, ASAP2, WDR11, TRAPPC11, SLC38A2, AF011889.5, RP11-30L15.4, CREBZF, LHX4, GTF2I, GCNA, RPL5P30, IZUMO4, AKAP11, RAD17, VPS13A, TMEM267, ZMYM6, HCFC2, ADAMTS13,
SEC31B, PKN2, ARID4A, RP4-635E18.9, NR2C1, POGLUT1, HGSNAT, LDLRAD2, IFNAR1, ZNF44, CCDC191, PTPN21, BRD10, KRIT1, GABBR1, RP11-632K20.7, TMX3, ZCCHC8, CLCC1, CDC50A, RIOK3, ATP6AP2, CCPG1, DCAF10, ZNF135,
EIF4G3, ZMYM2, ZMAT3, GOLGA1, IL18BP, HERC2P2, ADAMTS10, PLGLB1, CARF, SOS2, RP11-114F3.5, SEL1L, ATF6, SUN1, ATRN, MTX3, COLQ, SGCB, ANKDD1B, ZBTB11, VAMP4, SCAF11, PPIP5K1, BRAF, ZNF182,
AGAP9, CAMTA2, GORAB, ARHGEF10, MARCHF7, GGNBP2, AC068279.3, CEP290, MZF1, OCLM, PRSS53, PARP6, CATSPERE, AHSA2P, TTLL3, WDR26, ZNF767P, GLS, ELP1, AGO4, TTBK2, HERPUD1, ATXN7, TBC1D19, CEACAM19,
KMT2E, DCAF17, GOLGA8N, UHRF2, CYP2E1, DIP2A, ZNF514, RGL4, MUC1, SIPA1L1, MMAA, ATF7, TARBP1, ARID4B, SAMD8, ZNF662, ZNF33A, BICRAL, S100PBP, GPCPD1, TMEM106B, GOLM2, DSTNP1, ITGAV, SLC9D1
